# inositol monophosphate phosphatase activity

Organism: Xenopus laevis
Source: Gene Ontology annotations
Aspect: molecular function
Evidence codes: IEA electronic annotation

Catalysis of the reaction: myo-inositol phosphate + H2O = myo-inositol + phosphate.

Genes annotated directly: enables, IEA (6):
bpnt2.L, bpnt2.S, impa1.L, impa1.S, impa2.L, impa2.S

Identifier: GO:0052834
Parent terms: is a inositol phosphate phosphatase activity
